Gene list: cerebral-cortex
Species: Homo sapiens
Database: Harmonizome dataset Phosphosite Textmining Biological Term Annotations
Set type: biological term
Association: protein-biological term associations by occurrence of biological term in abstracts of publications describing phosphosite on protein
Measurement: association by text-mining

Genes (132):
ABI1 ADD2 AKT1 APP AQP4 ASIC1 AXIN1 BAD BCL2L11 BRSK1 BRSK2 CACNA1B CALD1 CAMK2A CAMK4 CASP9 CDK1 CDK5 CREB1 CRMP1 CRTC1 CTNNB1 CTNND2 DAB1 DAPK1
DCX DISC1 DIXDC1 DPYSL2 DYNLT1 EFNB1 EIF2S1 EIF4EBP1 ENAH EPHA4 EPHB2 ESR1 FLNA FOXO3 GABBR2 GABRB3 GABRG2 GAP43 GDI1 GFAP GRIA1 GRIA2 GRIN1 GRIN2B GSK3A
GSK3B H3-3B HES1 HES6 HSPB6 IGF2BP1 ITPKA JUN KALRN KCNB1 LMTK1 MAOA MAP1B MAP2K1 MAP2K2 MAP2K4 MAP3K11 MAPK1 MAPK10 MAPK14 MAPK3 MAPK8 MAPK9 MAPT MARCKS
MECP2 MEF2A MEF2D MYL12B NACC1 NDE1 NEFH NOS1 NOS3 NTRK1 NTRK2 PAK1 PDCD10 PDCD6IP PDE4A PHACTR3 PLCG1 PPP1R12A PPP1R14A PPP1R1B PRDX2 PRKAA1 PRKCQ PRKCZ PSEN1
PSMC5 PTK2 PTK2B PTPN5 PXN RAC1 RAF1 RASGRF1 RB1 RELA RPS6 RPS6KB1 SIK2 SLC6A2 SNAP23 SNCA SRC STAT1 STAT3 STK11 STK24 STMN1 STMN2 STX1A SYN1
TARDBP TH TLE1 TP53 TRIO VASP XRCC6
